Organism: Homo sapiens
Source: Harmonizome dataset Reactome Pathways 2024
Set type: pathway
Association: protein-pathway associations from curated pathways
Measurement: association by literature curation

Genes (16):
- BCL2L1 (BCL2 like 1)
- CDKN1A (cyclin dependent kinase inhibitor 1A)
- FLT3 (fms related receptor tyrosine kinase 3)
- GAB2 (GRB2 associated binding protein 2)
- GRB2 (growth factor receptor bound protein 2)
- HRAS (HRas proto-oncogene, GTPase)
- KRAS (KRas proto-oncogene, GTPase)
- NOX4 (NADPH oxidase 4)
- NRAS (NRAS proto-oncogene, GTPase)
- PIK3CA (phosphatidylinositol-4,5-bisphosphate 3-kinase catalytic subunit alpha)
- PIK3R1 (phosphoinositide-3-kinase regulatory subunit 1)
- PIM1 (Pim-1 proto-oncogene, serine/threonine kinase)
- PTPN11 (protein tyrosine phosphatase non-receptor type 11)
- SOS1 (SOS Ras/Rac guanine nucleotide exchange factor 1)
- STAT5A (signal transducer and activator of transcription 5A)
- STAT5B (signal transducer and activator of transcription 5B)

Gene list: Signaling by FLT3 ITD and TKD mutants
Link: https://reactome.org/PathwayBrowser/#/R-HSA-9703648
